microRNA set: GO0080025 phosphatidylinositol 3 5 bisphosphate binding
Species: Mus musculus
Database: miEAA, miRWalk GO mature

microRNAs (10):
mmu-miR-136-5p, mmu-miR-149-5p, mmu-miR-15a-5p, mmu-miR-223-3p, mmu-miR-26a-5p, mmu-miR-340-5p, mmu-miR-425-5p, mmu-miR-541-5p, mmu-miR-7b-5p, mmu-miR-9-5p
